# C17orf72

Organism: Homo sapiens
Source: miEAA, NPInter mature

microRNAs (9):
hsa-miR-125a-3p, hsa-miR-125b-1-3p, hsa-miR-331-3p, hsa-miR-378a-3p, hsa-miR-412-3p, hsa-miR-4265, hsa-miR-4296, hsa-miR-4322, hsa-miR-940
